Relations of Homo sapiens RPA1 in curated interaction databases, through Pathway Commons

RPA1 interacts with AARSD1 (BioGRID) [PMID 22863883]; ACE2 (BioGRID) [PMID 34709727, 36057605]; ACTA2 (BioGRID) [PMID 24332808]; ACTB (IntAct/BioGRID) [PMID 19338310, 24332808]; ACTBL2 (BioGRID) [PMID 24332808]; ACTR2 (BioGRID) [PMID 22863883]; ACTR3 (BioGRID) [PMID 22863883]; ADAR (BioGRID) [PMID 24332808]; ADD1 (BioGRID) [PMID 24332808]; AHNAK (BioGRID) [PMID 24332808]; AICDA (BioGRID/HPRD) [PMID 16251902, 23277564]; AIFM1 (IntAct/BioGRID) [PMID 29568061]; AJUBA (BioGRID) [PMID 29934626]; AKAP8 (BioGRID) [PMID 24332808]; AKTIP (IntAct/BioGRID/HPRD) [PMID 16169070]; ALDH1B1 (BioGRID) [PMID 35831314]; ALPP (BioGRID) [PMID 24332808]; ANKS1A (BioGRID) [PMID 35831314]; ANO7 (BioGRID) [PMID 32176628]; ANP32B (BioGRID) [PMID 22863883]; ANXA1 (IntAct/BioGRID) [PMID 21900206]; ANXA2 (BioGRID) [PMID 24332808]; ANXA7 (IntAct/BioGRID) [PMID 21900206]; AP1B1 (BioGRID) [PMID 24332808]; AP2A1 (BioGRID) [PMID 24332808].
RPA1 interacts with AP2A2 (BioGRID) [PMID 24332808]; AP2B1 (BioGRID) [PMID 24332808]; APEX1 (BioGRID) [PMID 24332808]; APLF (IntAct) [PMID 17396150]; AR (BioGRID) [PMID 35785414]; ARG1 (BioGRID) [PMID 24332808]; ARHGAP24 (BioGRID) [PMID 36168627]; ARHGEF2 (BioGRID) [PMID 24332808]; ARPC2 (BioGRID) [PMID 22863883]; ARPC4 (BioGRID) [PMID 22863883]; ARRB2 (IntAct/BioGRID) [PMID 17620599]; ASCC2 (IntAct/BioGRID/HPRD) [PMID 16169070]; ATF1 (BioGRID) [PMID 24332808]; ATG101 (IntAct/BioGRID) [PMID 20562859]; ATG16L1 (BioGRID) [PMID 30196744]; ATM (BioGRID) [PMID 9725899, 10713094, 12641457]; ATP5PO (BioGRID) [PMID 24332808]; ATP6V0D1 (BioGRID) [PMID 24332808]; ATR (DIP/BioGRID) [PMID 10608806, 18162465, 24005329, 24332808, 26212458]; ATRIP (BioGRID/HPRD) [PMID 12791985, 15743907, 16407120, 17526493, 18936170, 21859891 and 9 more]; ATRX (BioGRID) [PMID 23329831]; ATXN3 (BioGRID) [PMID 30455355]; AURKB (BioGRID) [PMID 31586073]; BAG2 (BioGRID) [PMID 24332808]; BAP1 (BioGRID) [PMID 35446349].
RPA1 interacts with BBX (BioGRID) [PMID 24332808]; BCAP31 (BioGRID) [PMID 24332808]; BCAS2 (BioGRID) [PMID 24332808, 24443570]; BID (BioGRID) [PMID 21859891]; BIRC3 (BioGRID) [PMID 30948266]; BLM (IntAct/BioGRID/HPRD) [PMID 2159011, 10825162, 11950880, 12181313, 12724401, 15775963 and 8 more]; BMI1 (IntAct) [PMID 34316702]; BRCA1 (IntAct/DIP/BioGRID) [PMID 19369211, 19766185, 21240188, 23901102, 29656893]; BRCA2 (IntAct/DIP/BioGRID/HPRD) [PMID 12527904, 19369211]; BRD4 (BioGRID) [PMID 32416067]; BRIP1 (IntAct/DIP/BioGRID) [PMID 17596542, 19369211, 20159562]; BTF3 (BioGRID) [PMID 33644029]; BUB3 (BioGRID) [PMID 24332808]; C7orf50 (BioGRID) [PMID 24332808]; CALD1 (BioGRID) [PMID 24332808]; CALR (BioGRID) [PMID 22863883]; CANX (BioGRID) [PMID 24332808]; CAPRIN1 (BioGRID) [PMID 24332808]; CAPZA1 (BioGRID) [PMID 24332808]; CAPZA2 (BioGRID) [PMID 35831314]; CAPZB (BioGRID) [PMID 35271311]; CAST (BioGRID) [PMID 35831314]; CAV1 (BioGRID) [PMID 24332808]; CCAR2 (BioGRID) [PMID 24332808]; CCDC8 (BioGRID) [PMID 24711643].
RPA1 interacts with CCNA1 (BioGRID) [PMID 8397206]; CCNA2 (BioGRID) [PMID 8798463, 35831314]; CCNB1 (BioGRID) [PMID 8397206, 35831314]; CCND2 (BioGRID) [PMID 27371349]; CCNF (BioGRID) [PMID 36114006]; CCNH (BioGRID) [PMID 24332808]; CDC5L (BioGRID) [PMID 20467437, 24332808, 35831314]; CDK1 (BioGRID) [PMID 8397206, 8397207, 20679368, 35831314]; CDK2 (BioGRID) [PMID 8397206, 20679368, 35831314]; CDK4 (BioGRID/HPRD) [PMID 11254741, 20679368]; CDK5 (HPRD) [PMID 11254741]; CDK7 (BioGRID) [PMID 24332808]; CDKN1A (HPRD) [PMID 11254741]; CDKN2AIP (BioGRID) [PMID 24332808]; CEBPB (BioGRID) [PMID 35831314]; CELF1 (BioGRID) [PMID 24332808]; CENPA (IntAct/BioGRID) [PMID 19410544]; CENPS (BioGRID) [PMID 20347428]; CENPX (BioGRID) [PMID 20347428]; CEP162 (IntAct/BioGRID) [PMID 26638075]; CEP170 (IntAct) [PMID 35709258]; CHAF1A (BioGRID) [PMID 19059499]; CHD1L (BioGRID) [PMID 19661379]; CHD4 (BioGRID) [PMID 24332808]; CHERP (BioGRID) [PMID 24332808].
RPA1 interacts with CHMP4C (BioGRID) [PMID 31586073]; CHTF18 (BioGRID) [PMID 24332808, 27723720]; CKAP5 (BioGRID) [PMID 24332808]; CLEC4D (BioGRID) [PMID 34709727]; CLEC4E (BioGRID) [PMID 34709727]; CLINT1 (BioGRID) [PMID 24332808]; CLSPN (IntAct/BioGRID) [PMID 20679368, 24126761]; CLTC (BioGRID) [PMID 24332808]; CMTR1 (BioGRID) [PMID 35831314]; CNDP2 (BioGRID) [PMID 35831314]; COA7 (BioGRID) [PMID 35831314]; COBL (BioGRID) [PMID 24332808]; COLGALT1 (BioGRID) [PMID 35831314]; COPA (BioGRID) [PMID 24332808]; CORO1C (BioGRID) [PMID 26344197]; CPE (IntAct/BioGRID/HPRD) [PMID 16169070]; CPSF1 (BioGRID) [PMID 24332808]; CPSF7 (BioGRID) [PMID 24332808]; CSNK1A1 (BioGRID) [PMID 24332808]; CSNK1A1L (BioGRID) [PMID 24332808]; CSNK2A2 (BioGRID) [PMID 24332808]; CSNK2B (IntAct/BioGRID) [PMID 21900206]; CTBP1 (BioGRID) [PMID 36688959]; CTNNB1 (BioGRID) [PMID 27684187]; CTSC (BioGRID) [PMID 35831314].
RPA1 interacts with CTSL (BioGRID) [PMID 34709727]; CTTN (BioGRID) [PMID 24332808]; CUL1 (BioGRID) [PMID 24332808]; CUL3 (IntAct) [PMID 34591642]; CUL4A (BioGRID) [PMID 36688959]; CUL4B (BioGRID) [PMID 35831314]; CUL7 (BioGRID) [PMID 24711643]; CYLD (BioGRID) [PMID 31067453]; DAZAP1 (BioGRID) [PMID 24332808]; DCAF13 (BioGRID) [PMID 29499938]; DCPS (BioGRID) [PMID 29478914]; DDB1 (BioGRID) [PMID 24332808]; DDX1 (BioGRID) [PMID 24332808]; DDX17 (BioGRID) [PMID 24332808]; DDX23 (BioGRID) [PMID 24332808]; DDX3X (BioGRID) [PMID 24332808]; DDX46 (BioGRID) [PMID 24332808]; DDX5 (BioGRID) [PMID 24332808]; DERL1 (BioGRID) [PMID 28137758]; DGCR8 (BioGRID) [PMID 34188037]; DHX15 (BioGRID) [PMID 24332808]; DHX36 (BioGRID) [PMID 24332808]; DHX9 (BioGRID/HPRD) [PMID 11254741, 24332808]; DIDO1 (BioGRID) [PMID 24332808]; DLD (IntAct/BioGRID) [PMID 29128334].
RPA1 interacts with DMC1 (DIP/HPRD) [PMID 9826763]; DNA2 (BioGRID) [PMID 24332808]; DNAJC9 (BioGRID) [PMID 24332808]; DNTTIP1 (BioGRID) [PMID 24332808]; DPF2 (BioGRID) [PMID 28533407]; DPP4 (BioGRID) [PMID 34709727]; DROSHA (IntAct/BioGRID) [PMID 26496610]; DSP (BioGRID) [PMID 24332808]; DTX2 (BioGRID) [PMID 32937373]; DTX3L (BioGRID) [PMID 24332808]; DYNC1H1 (BioGRID) [PMID 35831314]; DYNC1LI1 (BioGRID) [PMID 35831314]; DYNLT1 (BioGRID) [PMID 35831314]; DYNLT3 (BioGRID) [PMID 35831314]; DYRK2 (BioGRID) [PMID 19287380]; EDC4 (BioGRID) [PMID 24332808]; EEF1A1 (BioGRID) [PMID 24332808]; EEF1A2 (BioGRID) [PMID 24332808]; EFTUD2 (BioGRID) [PMID 24332808]; EGFR (BioGRID) [PMID 24332808]; EHMT2 (BioGRID) [PMID 28698370]; EIF2S1 (BioGRID) [PMID 24332808]; EIF2S2 (BioGRID) [PMID 24332808]; ELAVL1 (BioGRID) [PMID 24332808]; EMC4 (BioGRID) [PMID 27342126].
RPA1 interacts with EMG1 (BioGRID) [PMID 24332808]; EN1 (IntAct/BioGRID) [PMID 35140242]; EP300 (BioGRID) [PMID 30110629]; EPRS1 (BioGRID) [PMID 24332808]; ERCC1 (BioGRID) [PMID 24036546]; ERCC4 (BioGRID) [PMID 9013642, 21875596]; ERCC5 (BioGRID) [PMID 35831314]; ERCC6 (BioGRID) [PMID 16916636]; ERGIC1 (BioGRID) [PMID 24332808]; ESR1 (BioGRID) [PMID 23403292]; ESR2 (BioGRID) [PMID 29509190]; ESRP2 (BioGRID) [PMID 24332808]; ESYT1 (BioGRID) [PMID 24332808]; ETAA1 (BioGRID) [PMID 27601467, 27723720, 32528060]; EWSR1 (BioGRID) [PMID 24332808]; EXO5 (BioGRID) [PMID 23095756]; EXOC4 (BioGRID) [PMID 35831314]; EXOC8 (BioGRID) [PMID 35831314]; EXOSC10 (BioGRID) [PMID 24332808]; EXOSC7 (BioGRID) [PMID 24332808]; EXOSC8 (BioGRID) [PMID 24332808]; EYA1 (IntAct/BioGRID) [PMID 27880917]; FAF1 (BioGRID) [PMID 28443643]; FANCA (BioGRID) [PMID 12724401, 12973351, 22705371]; FANCD2 (DIP/BioGRID) [PMID 24005329, 24794430].
RPA1 interacts with FANCG (BioGRID) [PMID 12724401]; FANCI (DIP) [PMID 24005329]; FANCM (BioGRID) [PMID 20347428]; FBH1 (BioGRID) [PMID 23319600, 24332808]; FBL (BioGRID) [PMID 24332808]; FBP1 (BioGRID) [PMID 32041737]; FBXO6 (BioGRID) [PMID 22268729]; FDPS (BioGRID) [PMID 35831314]; FGFR1 (BioGRID) [PMID 18022941]; FKBP15 (BioGRID) [PMID 24332808]; FLNA (BioGRID) [PMID 24332808]; FN1 (IntAct/BioGRID) [PMID 19738201]; FOXC1 (BioGRID) [PMID 34551306]; FUBP1 (BioGRID) [PMID 22863883]; FUBP3 (BioGRID) [PMID 24332808]; FURIN (BioGRID) [PMID 34709727]; FUS (BioGRID) [PMID 24332808]; FYCO1 (IntAct/BioGRID) [PMID 20562859]; G6PD (BioGRID) [PMID 35831314]; GAPDH (BioGRID) [PMID 24332808]; GATA4 (IntAct/BioGRID) [PMID 35140242]; GEMIN4 (BioGRID) [PMID 24332808]; GEMIN5 (BioGRID) [PMID 24332808]; GINS1 (BioGRID) [PMID 20679368]; GINS4 (IntAct/BioGRID) [PMID 24126761].
RPA1 interacts with GLDC (BioGRID) [PMID 34244482]; GNB5 (IntAct/BioGRID) [PMID 21988832]; GRAMD4 (BioGRID) [PMID 34841685]; GRB2 (BioGRID) [PMID 34348893]; GRHL1 (IntAct) [PMID 35013237]; GRPEL1 (BioGRID) [PMID 22863883]; GSK3B (BioGRID) [PMID 30711629]; GTF2H1 (BioGRID) [PMID 11259578]; GTF2H3 (BioGRID) [PMID 24332808]; GTF2I (BioGRID) [PMID 24332808, 35831314]; GTF3C2 (BioGRID) [PMID 24332808]; H2AC4 (BioGRID) [PMID 27248496]; H2AC8 (BioGRID) [PMID 27248496]; H2BC3 (BioGRID) [PMID 27248496]; H3-3A (BioGRID) [PMID 28107649, 36089195]; H3-3B (BioGRID) [PMID 28107649, 36089195]; H3C1 (BioGRID) [PMID 28107649, 34079125, 36089195]; H3C10 (BioGRID) [PMID 28107649, 34079125, 36089195]; H3C11 (BioGRID) [PMID 28107649, 34079125, 36089195]; H3C12 (BioGRID) [PMID 28107649, 34079125, 36089195]; H3C2 (BioGRID) [PMID 28107649, 34079125, 36089195]; H3C3 (BioGRID) [PMID 28107649, 34079125, 36089195]; H3C4 (BioGRID) [PMID 28107649, 34079125, 36089195]; H3C6 (BioGRID) [PMID 28107649, 34079125, 36089195]; H3C7 (BioGRID) [PMID 28107649, 34079125, 36089195].
RPA1 interacts with H3C8 (BioGRID) [PMID 28107649, 34079125, 36089195]; H4C1 (BioGRID) [PMID 27248496, 30804502]; H4C11 (BioGRID) [PMID 27248496, 30804502]; H4C12 (BioGRID) [PMID 27248496, 30804502]; H4C13 (BioGRID) [PMID 27248496, 30804502]; H4C14 (BioGRID) [PMID 27248496, 30804502]; H4C15 (BioGRID) [PMID 27248496, 30804502]; H4C16 (BioGRID) [PMID 27248496, 30804502]; H4C2 (BioGRID) [PMID 27248496, 30804502]; H4C3 (BioGRID) [PMID 27248496, 30804502]; H4C4 (BioGRID) [PMID 27248496, 30804502]; H4C5 (BioGRID) [PMID 27248496, 30804502]; H4C6 (BioGRID) [PMID 27248496, 30804502]; H4C8 (BioGRID) [PMID 27248496, 30804502]; H4C9 (BioGRID) [PMID 27248496, 30804502]; HAX1 (BioGRID) [PMID 21988832]; HCFC1 (BioGRID) [PMID 24332808]; HDAC6 (BioGRID) [PMID 28854355]; HDGF (IntAct/BioGRID) [PMID 21907836]; HDLBP (BioGRID) [PMID 36244648]; HELB (IntAct/BioGRID/HPRD) [PMID 12181327, 24126761, 27723720]; HELQ (IntAct/DIP/BioGRID) [PMID 24005329]; HERC2 (DIP/BioGRID) [PMID 20304803, 22261722, 26474068, 30279242, 31582797]; HGH1 (IntAct/BioGRID/HPRD) [PMID 16169070]; HIRA (BioGRID) [PMID 28107649].
RPA1 interacts with HLTF (BioGRID) [PMID 24332808, 24981860, 26474068, 27723720]; HNRNPA0 (BioGRID) [PMID 24332808]; HNRNPA1 (BioGRID) [PMID 24332808]; HNRNPA2B1 (BioGRID) [PMID 24332808]; HNRNPA3 (BioGRID) [PMID 24332808]; HNRNPAB (BioGRID) [PMID 24332808]; HNRNPCL1 (BioGRID) [PMID 24332808]; HNRNPD (BioGRID) [PMID 24332808]; HNRNPDL (BioGRID) [PMID 24332808]; HNRNPF (BioGRID) [PMID 24332808]; HNRNPH1 (BioGRID) [PMID 24332808]; HNRNPK (BioGRID) [PMID 24332808]; HNRNPL (BioGRID) [PMID 24332808]; HNRNPM (BioGRID) [PMID 24332808]; HNRNPR (BioGRID) [PMID 24332808]; HNRNPU (BioGRID) [PMID 24332808]; HNRNPUL1 (BioGRID) [PMID 18480432, 24332808]; HROB (BioGRID) [PMID 32528060]; HSPA4L (BioGRID) [PMID 35831314]; HSPA5 (BioGRID) [PMID 24332808]; HSPA6 (IntAct/BioGRID) [PMID 32296183]; HSPA8 (BioGRID) [PMID 24332808]; HSPB1 (BioGRID) [PMID 24332808]; HUS1 (BioGRID/HPRD) [PMID 15897895]; IFI16 (BioGRID) [PMID 31665637].
RPA1 interacts with IFITM1 (BioGRID) [PMID 34709727]; IFITM3 (BioGRID) [PMID 34709727]; ILF2 (BioGRID) [PMID 24332808]; ILF3 (BioGRID) [PMID 24332808]; IMPDH2 (BioGRID) [PMID 24332808]; INTS1 (BioGRID) [PMID 24332808]; INTS3 (BioGRID) [PMID 24332808]; INTS6 (BioGRID) [PMID 24332808]; IQGAP1 (BioGRID) [PMID 24332808]; IRF2 (IntAct/BioGRID) [PMID 30833792]; ITGB1 (BioGRID) [PMID 24332808]; JUN (IntAct) [PMID 25609649]; KAT2A (BioGRID) [PMID 28854355]; KAT2B (BioGRID) [PMID 28854355]; KCNAB2 (BioGRID) [PMID 24332808]; KCTD10 (BioGRID) [PMID 31280863]; KDM1A (BioGRID) [PMID 24332808]; KHDRBS1 (BioGRID) [PMID 24332808]; KIF14 (BioGRID) [PMID 31586073]; KIF3A (IntAct/BioGRID) [PMID 26496610]; KIN (BioGRID/HPRD) [PMID 12754299, 15831485]; KLF16 (IntAct/BioGRID) [PMID 35140242]; LDHA (BioGRID) [PMID 24332808]; LIG1 (BioGRID) [PMID 35831314]; LIG3 (BioGRID) [PMID 24332808, 26474068].
RPA1 interacts with LIMA1 (BioGRID) [PMID 24332808]; LIMCH1 (BioGRID) [PMID 24332808]; LIN28A (IntAct) [PMID 34816099]; LMAN2 (BioGRID) [PMID 24332808]; LMNA (IntAct/BioGRID) [PMID 26344197, 29568061, 34079125]; LMNB1 (BioGRID) [PMID 26344197]; LMO7 (BioGRID) [PMID 24332808]; LRRK2 (IntAct/BioGRID) [PMID 31046837]; LTN1 (BioGRID) [PMID 26344197]; LUZP4 (BioGRID) [PMID 25662211]; MACROD1 (IntAct/BioGRID) [PMID 28514442]; MAP4 (BioGRID) [PMID 24332808]; MATR3 (BioGRID) [PMID 24332808]; MCM2 (BioGRID/HPRD) [PMID 12614612, 25963833]; MCM3 (BioGRID) [PMID 21504906]; MCM4 (BioGRID) [PMID 12614612]; MCM5 (BioGRID) [PMID 20679368]; MCM6 (BioGRID) [PMID 12614612]; MCM7 (BioGRID/HPRD) [PMID 12614612]; MCMBP (BioGRID) [PMID 20679368]; MCPH1 (BioGRID) [PMID 16872911]; MDC1 (IntAct/BioGRID) [PMID 24332808, 29656893]; MED4 (BioGRID) [PMID 24332808]; MEN1 (DIP) [PMID 12509449]; METTL14 (BioGRID) [PMID 36597993].
RPA1 interacts with MIDEAS (BioGRID) [PMID 24332808]; MLH1 (BioGRID) [PMID 35831314]; MMS22L (BioGRID) [PMID 27797818]; MNAT1 (BioGRID) [PMID 24332808]; MOB3C (BioGRID) [PMID 37536630]; MORF4L1 (BioGRID) [PMID 21466675]; MORF4L2 (BioGRID) [PMID 24332808, 35831314]; MOSPD2 (IntAct) [PMID 29858488]; MOV10 (BioGRID) [PMID 24332808]; MPG (BioGRID) [PMID 24332808]; MPRIP (BioGRID) [PMID 24332808]; MRE11 (BioGRID) [PMID 18936170, 19586055, 24332808, 30179224]; MSH2 (BioGRID) [PMID 24332808, 26344197]; MSH3 (BioGRID) [PMID 22939629, 24332808, 26212458]; MSH4 (BioGRID/HPRD) [PMID 11950880]; MSI2 (BioGRID) [PMID 24332808]; MTHFD1 (BioGRID) [PMID 24332808]; MTREX (BioGRID) [PMID 24332808]; MTUS2 (IntAct/BioGRID) [PMID 25416956, 32296183]; MUTYH (BIND/BioGRID/HPRD) [PMID 11092888]; MYC (BioGRID) [PMID 29467282, 30415952, 36424410]; MYH10 (BioGRID) [PMID 24332808]; MYH11 (BioGRID) [PMID 24332808]; MYH9 (BioGRID) [PMID 24332808]; MYO1B (BioGRID) [PMID 24332808].
RPA1 interacts with MYO1C (BioGRID) [PMID 24332808]; MYO1E (BioGRID) [PMID 24332808]; MYO1F (BioGRID) [PMID 24332808]; MYOF (BioGRID) [PMID 24332808]; NAA10 (BioGRID) [PMID 35831314]; NAA15 (BioGRID) [PMID 35831314]; NAA40 (BioGRID) [PMID 33916271]; NAPA (BioGRID) [PMID 24332808]; NBN (BioGRID) [PMID 19586055, 24332808]; NCL (BioGRID) [PMID 24332808]; NDN (BioGRID) [PMID 32529326]; NEURL4 (BioGRID) [PMID 22261722]; NF2 (BioGRID) [PMID 26549023]; NFATC1 (BioGRID) [PMID 27637333]; NFATC2 (BioGRID) [PMID 27637333]; NIPBL (BioGRID) [PMID 24332808]; NKX2-1 (BioGRID) [PMID 28192407]; NKX2-5 (IntAct/BioGRID) [PMID 35140242]; NONO (BioGRID) [PMID 24332808]; NPM1 (BioGRID) [PMID 24332808, 35831314]; NR2C2 (BioGRID) [PMID 30463901]; NSUN2 (BioGRID) [PMID 22863883]; NTHL1 (BioGRID) [PMID 24332808]; NTPCR (BioGRID) [PMID 24332808]; NTRK1 (BioGRID) [PMID 25921289].
RPA1 interacts with NUDT21 (BioGRID) [PMID 24332808]; NUMA1 (BioGRID) [PMID 24332808, 35831314]; NUPR1 (BioGRID) [PMID 32780723]; OBSCN (IntAct/BioGRID) [PMID 26496610]; OPTN (BioGRID) [PMID 33545068]; ORC2 (BioGRID/HPRD) [PMID 12614612]; ORC6 (BioGRID) [PMID 12614612]; OTUB1 (IntAct) [PMID 26752685]; OXR1 (BioGRID) [PMID 35831314]; PABPC1 (BioGRID) [PMID 24332808]; PABPC4 (BioGRID) [PMID 24332808]; PAK2 (BioGRID) [PMID 35831314]; PAK4 (IntAct) [PMID 29100370]; PALB2 (IntAct/DIP) [PMID 19369211]; PAN2 (BioGRID) [PMID 23398456]; PARP1 (BioGRID) [PMID 24332808, 27723720, 35831314]; PARP12 (BioGRID) [PMID 24332808]; PARP14 (BioGRID) [PMID 24332808]; PARP9 (BioGRID) [PMID 24332808]; PAWR (BioGRID) [PMID 27830973]; PAXIP1 (BioGRID) [PMID 22990118]; PCF11 (BioGRID) [PMID 24332808]; PCNA (BioGRID/HPRD) [PMID 11254741, 12171929, 15831485, 20227374, 21504906, 24958773 and 1 more]; PDHA1 (IntAct/BioGRID) [PMID 29128334, 35831314]; PDHB (BioGRID) [PMID 35831314].
RPA1 interacts with PDS5A (BioGRID) [PMID 24332808]; PELP1 (BioGRID) [PMID 24332808]; PFDN5 (BioGRID) [PMID 22863883]; PGR (IntAct) [PMID 33846359]; PGRMC1 (BioGRID) [PMID 24332808]; PKP3 (BioGRID) [PMID 24332808]; PLEKHA4 (BioGRID) [PMID 31091453]; PLPBP (IntAct/BioGRID) [PMID 26496610]; PLRG1 (BioGRID) [PMID 35831314]; PNKP (BioGRID) [PMID 24332808]; POLA1 (IntAct/BioGRID) [PMID 12641457, 17666013, 24332808, 35831314]; POLA2 (BioGRID) [PMID 35831314]; POLD1 (BioGRID) [PMID 22939629, 35831314]; POLD2 (BioGRID) [PMID 35831314]; POLD3 (BioGRID) [PMID 35831314]; POLE (BioGRID) [PMID 35831314]; POLE3 (BioGRID) [PMID 35831314]; POLK (BioGRID) [PMID 20227374]; POLL (IntAct/BioGRID/HPRD) [PMID 17507928, 27173435]; POLR1B (BioGRID) [PMID 24332808]; POLR2A (BioGRID) [PMID 16916636]; POLR2E (BioGRID) [PMID 24332808]; PPM1B (BioGRID) [PMID 37506885]; PPME1 (BioGRID) [PMID 22939629]; PPP1CC (BioGRID) [PMID 24332808].
RPA1 interacts with PPP1R10 (BioGRID) [PMID 24332808]; PPP1R12A (BioGRID) [PMID 22863883, 24332808, 35831314]; PPP2CA (BioGRID) [PMID 24332808]; PRC1 (BioGRID) [PMID 31586073]; PRDM16 (BioGRID) [PMID 30462309]; PRDX1 (BioGRID) [PMID 24332808]; PRIM1 (BioGRID) [PMID 17035231, 35831314]; PRIM2 (IntAct/BioGRID) [PMID 17673209, 35831314]; PRIMPOL (IntAct/BioGRID) [PMID 24126761]; PRKDC (DIP/BioGRID/HPRD) [PMID 10064605, 12641457, 21504906, 24332808]; PRKN (BioGRID) [PMID 35256949, 35509820]; PRPF19 (BioGRID) [PMID 24332808, 24443570, 26474068, 28666352, 35831314]; PRPF40A (BioGRID) [PMID 24332808]; PRPF6 (BioGRID) [PMID 24332808]; PRPF8 (BioGRID) [PMID 24332808]; PRRC2A (BioGRID) [PMID 24332808]; PSIP1 (BioGRID) [PMID 24332808]; PSMB7 (BioGRID) [PMID 35831314]; PSMD4 (BioGRID) [PMID 22661229]; PTBP1 (BioGRID) [PMID 24332808]; PTEN (IntAct/BioGRID) [PMID 30631154, 34591642]; PTGES3L-AARSD1 (BioGRID) [PMID 22863883]; PTPN11 (BioGRID) [PMID 35831314]; PTPRB (IntAct) [PMID 28330616]; PTPRE (BioGRID) [PMID 28330616].
RPA1 interacts with PURB (BioGRID) [PMID 24332808]; PUS1 (BioGRID) [PMID 22863883]; RAB10 (BioGRID) [PMID 24332808]; RAB11A (IntAct/BioGRID) [PMID 29568061]; RAB11B (BioGRID) [PMID 24332808]; RAB11FIP1 (BioGRID) [PMID 35831314]; RAB13 (BioGRID) [PMID 24332808]; RAB14 (BioGRID) [PMID 24332808]; RAB1A (BioGRID) [PMID 24332808]; RAB2A (BioGRID) [PMID 24332808]; RAB35 (BioGRID) [PMID 24332808]; RAB5C (BioGRID) [PMID 24332808]; RAB6A (BioGRID) [PMID 24332808]; RAB6B (BioGRID) [PMID 24332808]; RAB7A (BioGRID) [PMID 24332808]; RAB8A (BioGRID) [PMID 24332808]; RAD1 (BioGRID/HPRD) [PMID 15897895]; RAD17 (BioGRID) [PMID 20679368]; RAD18 (BioGRID) [PMID 35459258]; RAD21 (BioGRID) [PMID 24332808]; RAD23B (BioGRID) [PMID 15914671]; RAD50 (BioGRID) [PMID 24332808]; RAD51 (IntAct/DIP/BioGRID/HPRD) [PMID 9826763, 12077133, 18515800, 19338310, 19369211]; RAD51B (DIP) [PMID 24005329]; RAD51C (DIP) [PMID 24005329].
RPA1 interacts with RAD51D (DIP) [PMID 24005329]; RAD52 (IntAct/DIP/BioGRID/HPRD) [PMID 8702565, 9826763, 12077133, 12139939, 24126761, 28551686]; RAD9A (BIND/BioGRID/HPRD) [PMID 15897895, 18936170]; RAF1 (BioGRID) [PMID 36244648]; RAI14 (BioGRID) [PMID 24332808]; RALY (BioGRID) [PMID 24332808]; RARA (BioGRID) [PMID 24332808, 35831314]; RAVER1 (BioGRID) [PMID 24332808]; RB1CC1 (IntAct/BioGRID) [PMID 20562859, 34226595]; RBBP8 (IntAct/DIP) [PMID 19369211]; RBFOX2 (BioGRID) [PMID 24332808]; RBM10 (BioGRID) [PMID 24332808]; RBM14 (BioGRID) [PMID 24332808]; RBM15 (BioGRID) [PMID 24332808]; RBM23 (BioGRID/HPRD) [PMID 16169070]; RBM25 (BioGRID) [PMID 24332808]; RBM26 (BioGRID) [PMID 24332808]; RBM27 (BioGRID) [PMID 24332808]; RBM3 (BioGRID) [PMID 26472337]; RBM39 (BioGRID) [PMID 24332808, 28302793]; RBM4 (BioGRID) [PMID 24332808]; RCC1 (IntAct/BioGRID) [PMID 21900206]; RECQL (HPRD) [PMID 15096578]; RECQL4 (BioGRID) [PMID 29229926]; RFC1 (BioGRID) [PMID 24332808, 26474068, 35831314].
RPA1 interacts with RFC2 (BioGRID) [PMID 24332808, 24981860, 26474068]; RFC3 (BioGRID) [PMID 24332808]; RFC4 (BioGRID) [PMID 24332808, 26474068]; RFC5 (IntAct/BioGRID) [PMID 24332808, 24981860, 26474068]; RFWD3 (IntAct/BioGRID) [PMID 21504906, 21558276, 24126761, 24332808, 26474068, 28575657 and 4 more]; RICTOR (BioGRID) [PMID 35973513]; RIF1 (IntAct) [PMID 20711169]; RIPK1 (BioGRID) [PMID 34140406]; RMI1 (IntAct/BioGRID/HPRD) [PMID 15775963, 24126761, 24332808, 35831314]; RNASEH1 (BioGRID) [PMID 24332808]; RNF113A (BioGRID) [PMID 35819319]; RNF123 (BioGRID) [PMID 29676528]; RNF146 (IntAct) [PMID 21799911]; RNF2 (BioGRID) [PMID 24457600]; RNF4 (BioGRID) [PMID 22661229]; RPA2 (BIND/IntAct/DIP/BioGRID/HPRD) [PMID 2159011, 7760808, 7876167, 8157639, 8663111, 8663296 and 33 more]; RPA3 (BIND/IntAct/DIP/BioGRID/HPRD) [PMID 2159011, 7760808, 8157639, 8663111, 8663296, 8972858 and 18 more]; RPA4 (IntAct/DIP/BioGRID/HPRD) [PMID 7760808, 25499885, 26186194, 28514442, 33961781]; RPAIN (IntAct/BioGRID) [PMID 26186194, 28514442, 33961781]; RPL10L (BioGRID) [PMID 24332808]; RPL13A (BioGRID) [PMID 24332808]; RPL13P12 (BioGRID) [PMID 24332808]; RPL15 (BioGRID) [PMID 24332808]; RPL18 (BioGRID) [PMID 24332808]; RPL18A (BioGRID) [PMID 24332808].
RPA1 interacts with RPL19 (BioGRID) [PMID 24332808]; RPL6 (BioGRID) [PMID 24332808]; RPL7 (BioGRID) [PMID 24332808]; RPL9 (BioGRID) [PMID 24332808]; RPL9P7 (BioGRID) [PMID 24332808]; RPL9P8 (BioGRID) [PMID 24332808]; RPLP0 (BioGRID) [PMID 24332808]; RPRD1B (BioGRID) [PMID 22863883, 24332808]; RPRD2 (BioGRID) [PMID 24332808]; RPS20 (BioGRID) [PMID 35831314]; RPS3A (BioGRID) [PMID 24332808]; RPS5 (BioGRID) [PMID 24332808]; RPS6KA5 (IntAct/BioGRID) [PMID 21988832]; RPS7 (BioGRID) [PMID 24332808]; RPS7P4 (BioGRID) [PMID 24332808]; RPS8 (BioGRID) [PMID 24332808]; RPS9 (BioGRID) [PMID 24332808]; RTEL1 (BioGRID) [PMID 24332808]; RTN4 (BioGRID) [PMID 24332808]; RTRAF (BioGRID) [PMID 24332808]; RUNX1 (BioGRID) [PMID 28533407]; RUVBL2 (BioGRID) [PMID 24332808]; SBDS (BioGRID) [PMID 19602484]; SCAF4 (BioGRID) [PMID 24332808]; SCAMP3 (BioGRID) [PMID 24332808].
RPA1 interacts with SEC22B (BioGRID) [PMID 24332808]; SEH1L (BioGRID) [PMID 24332808]; SELENBP1 (IntAct/BioGRID/HPRD) [PMID 16169070]; SEM1 (BioGRID) [PMID 26145171]; SERPINB12 (BioGRID) [PMID 24332808]; SETD2 (BioGRID) [PMID 24931610]; SF3A1 (BioGRID) [PMID 24332808]; SF3B1 (BioGRID) [PMID 24332808]; SF3B2 (BioGRID) [PMID 24332808]; SF3B3 (BioGRID) [PMID 24332808]; SFPQ (BioGRID) [PMID 24332808]; SFXN1 (IntAct/BioGRID) [PMID 29568061]; SH3GL1 (BioGRID) [PMID 22863883]; SH3KBP1 (BioGRID) [PMID 19531213]; SIK1 (BioGRID) [PMID 27592030]; SIRT1 (BioGRID) [PMID 28854355]; SLFN11 (BioGRID) [PMID 24332808]; SLX4 (BioGRID) [PMID 25533185]; SLX4IP (BioGRID) [PMID 34187905]; SMAD3 (IntAct/BioGRID) [PMID 21988832]; SMARCA5 (BioGRID) [PMID 24332808]; SMARCAL1 (IntAct/BioGRID) [PMID 21504906, 24126761, 24332808, 24981860, 26474068, 27723720 and 3 more]; SMARCC2 (BioGRID) [PMID 24332808]; SMC1A (BioGRID) [PMID 24332808]; SMC2 (BioGRID) [PMID 21504906, 24332808].
RPA1 interacts with SMC3 (BioGRID) [PMID 24332808]; SMC4 (BioGRID) [PMID 24332808]; SMNDC1 (BioGRID) [PMID 35831314]; SMS (BioGRID) [PMID 35831314]; SNAI1 (BioGRID) [PMID 29331416]; SNRNP200 (BioGRID) [PMID 24332808]; SNRNP40 (BioGRID) [PMID 24332808]; SNRPB (BioGRID) [PMID 24332808]; SNW1 (BioGRID) [PMID 20467437]; SOX2 (BioGRID) [PMID 34732716]; SP1 (IntAct/BioGRID) [PMID 35140242]; SPRTN (BioGRID) [PMID 22894931]; SPTA1 (BioGRID) [PMID 16889989]; SPTAN1 (BioGRID) [PMID 24332808]; SPTBN1 (BioGRID) [PMID 24332808]; SRBD1 (BioGRID) [PMID 24332808]; SRF (IntAct) [PMID 35016035]; SSBP1 (IntAct/BioGRID) [PMID 24981860, 32877691]; SSH3 (BioGRID) [PMID 35831314]; STAU1 (BioGRID) [PMID 35831314]; STIP1 (BioGRID) [PMID 33239621]; STK10 (BioGRID) [PMID 35831314]; STRBP (BioGRID) [PMID 24332808]; SYMPK (BioGRID) [PMID 24332808]; SYNCRIP (BioGRID) [PMID 24332808].
RPA1 interacts with TAF1 (BioGRID) [PMID 34056863]; TAF15 (BioGRID) [PMID 24332808]; TAGLN2 (BioGRID) [PMID 24332808]; TARDBP (BioGRID) [PMID 24332808]; TAX1BP1 (BioGRID) [PMID 33545068]; TBC1D22A (IntAct) [PMID 23572552]; TCEA2 (IntAct/BioGRID/HPRD) [PMID 16169070]; TCERG1 (BioGRID) [PMID 24332808]; TCF7L2 (IntAct/BioGRID) [PMID 30833792]; TCOF1 (BioGRID) [PMID 24332808]; TERF2 (BioGRID) [PMID 24332808]; TERF2IP (BioGRID) [PMID 34079125]; TEX10 (BioGRID) [PMID 24332808]; TFAM (BioGRID) [PMID 26344197]; TFCP2 (BioGRID) [PMID 31501420]; TFRC (BioGRID) [PMID 24332808, 34709727]; THOC1 (BioGRID) [PMID 24332808]; THOC2 (BioGRID) [PMID 24332808]; THOC6 (BioGRID) [PMID 24332808]; THOC7 (BioGRID) [PMID 24332808]; TIAL1 (BioGRID) [PMID 24332808]; TIMELESS (IntAct/BioGRID) [PMID 24126761]; TIPARP (BioGRID) [PMID 35439318]; TIPIN (IntAct/BioGRID) [PMID 17296725, 20233725, 20679368, 24126761]; TK1 (IntAct/BioGRID) [PMID 21900206].
RPA1 interacts with TLX1 (IntAct/BioGRID) [PMID 35140242]; TMEM33 (BioGRID) [PMID 24332808]; TMPO (BioGRID) [PMID 24332808]; TMPRSS11B (BioGRID) [PMID 34709727]; TMPRSS2 (BioGRID) [PMID 34709727]; TOP1 (BioGRID/HPRD) [PMID 11254741, 35831314]; TOP2A (BioGRID) [PMID 24332808, 35831314]; TOP2B (BioGRID) [PMID 24332808]; TOP3A (IntAct/BioGRID/HPRD) [PMID 12724401, 15775963, 24126761, 24332808, 35831314]; TOP3B (IntAct/BioGRID) [PMID 26496610, 34709727]; TOPBP1 (BioGRID) [PMID 20159562]; TP53 (BIND/IntAct/DIP/BioGRID/HPRD) [PMID 2159011, 8663296, 9121469, 11751427, 15489903, 15735006 and 4 more]; TP53BP1 (IntAct/BioGRID) [PMID 15856006, 29656893, 35831314]; TPM2 (BioGRID) [PMID 24332808]; TPX2 (BioGRID) [PMID 24332808]; TREX1 (HPRD) [PMID 12791985]; TRIM14 (BioGRID) [PMID 29053956]; TRIM25 (BioGRID) [PMID 24399297]; TRIM28 (BioGRID) [PMID 24332808, 29955894]; TRIM67 (BioGRID) [PMID 36215168]; TRIP12 (BioGRID) [PMID 24332808]; TRIP4 (BioGRID) [PMID 27684187]; TSR1 (BioGRID) [PMID 24332808]; TUBA1C (BioGRID) [PMID 24332808]; TUBA4A (BioGRID) [PMID 24332808].
RPA1 interacts with TUBB (BioGRID) [PMID 24332808]; TUBB4B (BioGRID) [PMID 24332808]; U2SURP (BioGRID) [PMID 24332808]; UBA6 (BioGRID) [PMID 35831314]; UBC (BioGRID) [PMID 24332808]; UBE2O (BioGRID) [PMID 36273042]; UBE4B (BioGRID) [PMID 35831314]; UBXN1 (BioGRID) [PMID 22939629]; UHRF2 (BioGRID) [PMID 27114453]; UNG (BioGRID) [PMID 24332808]; USP37 (BioGRID) [PMID 26299517]; USP7 (BioGRID) [PMID 24332808]; VCAM1 (IntAct) [PMID 22623428]; VIM (IntAct/BioGRID) [PMID 21988832]; VIRMA (BioGRID) [PMID 29507755]; VRK1 (IntAct/BioGRID) [PMID 32707033]; WAPL (BioGRID) [PMID 24332808]; WAS (BioGRID) [PMID 35768435]; WASHC4 (BioGRID) [PMID 24332808]; WASHC5 (BioGRID) [PMID 24332808]; WDHD1 (BioGRID) [PMID 24332808, 26082189]; WDR3 (BioGRID) [PMID 24332808]; WDR33 (BioGRID) [PMID 24332808]; WDR76 (BioGRID) [PMID 27248496, 31353912]; WDR82 (BioGRID) [PMID 24332808].
RPA1 interacts with WRN (BIND/IntAct/BioGRID/HPRD) [PMID 2159011, 10373438, 14499497, 15735006, 15965237, 24126761 and 4 more]; XPA (IntAct/DIP/BioGRID/HPRD) [PMID 7565690, 7665601, 7700386, 7876167, 8972858, 9535929 and 7 more]; XPC (BioGRID) [PMID 15914671, 24981860]; XRCC1 (BioGRID) [PMID 24332808, 26474068]; XRCC2 (DIP) [PMID 24005329]; XRCC5 (BioGRID) [PMID 24332808, 35831314]; XRCC6 (IntAct/BioGRID) [PMID 24332808, 24981860, 30585729, 35831314]; XRN1 (BioGRID) [PMID 24332808]; XRN2 (BioGRID) [PMID 24332808]; YAP1 (BioGRID) [PMID 27684187, 31501420]; YTHDF1 (BioGRID) [PMID 24332808]; YTHDF2 (BioGRID) [PMID 24332808]; YTHDF3 (BioGRID) [PMID 24332808]; ZBTB14 (BioGRID) [PMID 31757956]; ZBTB18 (IntAct) [PMID 35800763]; ZBTB7A (BioGRID) [PMID 26446488]; ZCCHC8 (BioGRID) [PMID 24332808]; ZFR (BioGRID) [PMID 24332808]; ZNF598 (BioGRID) [PMID 24332808]; ZNF638 (BioGRID) [PMID 24332808]; ZRANB1 (BioGRID) [PMID 35944360]; ZUP1 (BioGRID) [PMID 29476094, 29563501, 29576527, 29576528].
RPA1 is in a complex with BLM (CORUM) [PMID 12724401, 12973351, 15775963]; CCNA2 (CORUM) [PMID 12006500]; CCNB1 (CORUM) [PMID 12006500]; CDK1 (CORUM) [PMID 12006500]; CDK2 (CORUM) [PMID 12006500]; ERCC1 (CORUM) [PMID 8972858]; FANCA (CORUM) [PMID 12724401, 12973351]; FANCB (CORUM) [PMID 12724401]; FANCC (CORUM) [PMID 12724401, 12973351]; FANCE (CORUM) [PMID 12724401, 12973351]; FANCF (CORUM) [PMID 12724401, 12973351]; FANCG (CORUM) [PMID 12724401, 12973351]; FANCL (CORUM) [PMID 12724401, 12973351]; KIN (CORUM) [PMID 15831485]; LIG1 (CORUM) [PMID 12006500]; MLH1 (CORUM) [PMID 12724401]; PARP1 (CORUM) [PMID 12006500]; PCNA (CORUM) [PMID 9114436, 9279361, 11968016, 15831485]; POLA1 (CORUM) [PMID 9114436, 9279361, 11968016, 12006500]; POLA2 (CORUM) [PMID 9114436, 9279361, 11968016]; POLD1 (CORUM) [PMID 9114436, 9279361, 11968016, 12006500]; POLD2 (CORUM) [PMID 9114436, 9279361, 11968016]; POLD3 (CORUM) [PMID 9114436, 9279361, 11968016]; POLD4 (CORUM) [PMID 9114436, 9279361, 11968016]; POLE (CORUM) [PMID 9114436, 11968016, 12006500].
RPA1 is in a complex with POLE2 (CORUM) [PMID 9114436, 11968016]; POLE3 (CORUM) [PMID 9114436, 11968016]; POLE4 (CORUM) [PMID 9114436, 11968016]; PRIM1 (CORUM) [PMID 9114436, 9279361, 11968016]; PRIM2 (CORUM) [PMID 9114436, 9279361, 11968016]; RFC1 (CORUM) [PMID 9114436, 9279361, 11968016, 12006500]; RFC2 (CORUM) [PMID 12006500]; RMI1 (CORUM) [PMID 12724401, 15775963]; RPA2 (IntAct/CORUM) [PMID 2833742, 9242902, 9430682, 10473346, 11927569, 12006500 and 8 more]; RPA3 (IntAct/CORUM) [PMID 2833742, 7760808, 9242902, 9430682, 10473346, 11927569 and 9 more]; RPA4 (IntAct) [PMID 7760808, 14681455, 20545304]; TOP1 (CORUM) [PMID 9114436, 9279361, 11968016, 12006500]; TOP2A (CORUM) [PMID 9114436, 9279361, 11968016]; TOP3A (CORUM) [PMID 12724401, 12973351, 15775963]; TP53BP1 (CORUM) [PMID 15856006]; XPA (CORUM) [PMID 8972858]; XRCC5 (CORUM) [PMID 15856006]; XRCC6 (CORUM) [PMID 15856006].